# WP_TNF_RELATED_WEAK_INDUCER_OF_APOPTOSIS_TWEAK_SIGNALING

Organism: Homo sapiens
Source: MSigDB 2026.2.Hs, WikiPathways

TNF related weak inducer of apoptosis TWEAK signaling

Members (38):
AKT1, AKT2, BIRC2, BIRC3, CASP3, CASP7, CASP8, CHUK, CTNNB1, FADD, GSK3B, HDAC1, IKBKB, JUN, MAP3K14, MAP3K7, MAPK1, MAPK14, MAPK3, MAPK8, MAPK9, NFKB1, NFKB2, NFKBIA, NFKBIB,
RAC1, RAF1, RELA, RELB, RIPK1, TNF, TNFRSF12A, TNFSF12, TRAF1, TRAF2, TRAF3, TRAF5, TRIM63

Exact source: WP2036
